Gene list: PMC9703992-peerj-10-14124-s003.xlsx-gene Sets Canonical To cub-AKT1 AKT1
Species: Homo sapiens
Database: Enrichr library Rummagene kinases
Study: PMC9703992
Set type: gene sets mined from supplementary tables of open-access papers
Resource: https://rummagene.com/

Genes (165):
ABCA1 ACAA1 ACP5 ADCY7 AGPAT4 ALDH3A1 AP2A1 ARAF ARHGDIG AURKB AXIN1 BAK1 BAX BCKDK BCL2L1 CARD11 CASP2 CASP9 CCL4 CCL4L1 CCL4L2 CCL5 CDK4 CDKN1B CDKN2D
CEP83 CFL1 CNP COASY CORO1A COX14 CPSF4 CPT1C CSNK1D CST3 CST5 CTNNB1 CYP27B1 CYP2S1 DLK1 DLL4 E2F1 ECHS1 ECSIT EDNRA EFCAB3 ELK1 FANCG FLT4 FOLR2
FOLR3 FRS3 FZD3 GCLC GDNF GIPC1 GNG11 GON4L GPX1 GPX3 GRB2 GSK3A HBB HBD HMOX1 HSD3B1 HSD3B2 ID1 IFNB1 IKBKE ILK INPP5K JAK3 KLK1 KLKB1
LAMA1 LAMP1 LAT LIFR LY6E LYL1 MAP1LC3A MAP1LC3B MAP1LC3B2 MAP3K11 MAPK12 MBP MDH2 MMP15 MMP16 MTA1 MTOR MYD88 NCBP2 NCBP2L NDUFA11 NDUFA3 NDUFS6 NFKBIB NKD2
NME1-NME2 NME2 NME2P1 NOS3 NR1H2 NTSR1 OGDH PFN1 PGAM1 PGAM4 PIP5K1C PLPP1 PMS2 POLE4 POU2F1 PRKACA PSMA1 PTGDS PYCARD RAC1 RAC3 RBX1 RELA RIPK2 RORA
RPA1 RPGRIP1L RPS28 RPS6KA1 RRAGA RXRB RXRG SALL1 SCGB1A1 SCO2 SELE SERPINA1 SERPING1 SERTAD1 SH2B3 SHC2 SLC1A5 SMAD7 SMAD9 SOX17 SPRY2 SRGN SUPT5H TAB1 TACR1
TCF7L1 TECR TGFB1 THAP7 TICAM1 TNFRSF1A TOMM40 TPPP TRAF3 TUBB TYK2 UBA1 ULK1 WNT10B YY1AP1
